Organism: Rattus norvegicus
Source: miEAA, GO Annotations indirect mature

microRNAs (2):
rno-miR-141-3p, rno-miR-21-5p

microRNA set: regulation of translation at postsynapse (GO:0140245)
